Compound: PD181072
Species: Homo sapiens
Database: Probes & Drugs

Targets (16):
- GABRD (gamma-aminobutyric acid type A receptor subunit delta): biochemical pActivity 5.04
- GABRA2 (gamma-aminobutyric acid type A receptor subunit alpha2): biochemical pActivity 5.04
- GABRG3 (gamma-aminobutyric acid type A receptor subunit gamma3): biochemical pActivity 5.04
- GABRE (gamma-aminobutyric acid type A receptor subunit epsilon): biochemical pActivity 5.04
- GABRA4 (gamma-aminobutyric acid type A receptor subunit alpha4): biochemical pActivity 5.04
- GABRG1 (gamma-aminobutyric acid type A receptor subunit gamma1): biochemical pActivity 5.04
- GABRB2 (gamma-aminobutyric acid type A receptor subunit beta2): biochemical pActivity 5.04
- GABRP (gamma-aminobutyric acid type A receptor subunit pi): biochemical pActivity 5.04
- GABRA5 (gamma-aminobutyric acid type A receptor subunit alpha5): biochemical pActivity 5.04
- GABRA1 (gamma-aminobutyric acid type A receptor subunit alpha1): biochemical pActivity 5.04
- GABRB1 (gamma-aminobutyric acid type A receptor subunit beta1): biochemical pActivity 5.04
- GABRA6 (gamma-aminobutyric acid type A receptor subunit alpha6): biochemical pActivity 5.04
- GABRB3 (gamma-aminobutyric acid type A receptor subunit beta3): biochemical pActivity 5.04
- GABRG2 (gamma-aminobutyric acid type A receptor subunit gamma2): biochemical pActivity 5.04
- GABRQ (gamma-aminobutyric acid type A receptor subunit theta): biochemical pActivity 5.04
- GABRA3 (gamma-aminobutyric acid type A receptor subunit alpha3): biochemical pActivity 5.04
